Organism: Schizosaccharomyces pombe
Source: PomBase single-locus phenotype annotations

Genes whose perturbation gives this phenotype (1):
- sir2 (histone deacetylase, Sirtuin family, NAD-dependent Sir2): sir2-N247A (amino_acid_mutation, Not assayed or wild type, Other) PMID:23771057; sir2delta (deletion, Other) PMID:23771057

Further genes annotated to more specific terms (1):
clr3

Phenotype: abnormal histone deacetylation during vegetative growth
A cellular process phenotype observed in the vegetative growth phase of the life cycle in which histone deacetylation is abnormal.
Identifier: FYPO:0000201
Parent terms: is a abnormal histone modification during vegetative growth
Child terms with annotated genes: abnormal histone deacetylation at the silent mating-type locus during vegetative growth (1)
